Organism: Homo sapiens
Source: Enrichr library Rummagene kinases
Set type: gene sets mined from supplementary tables of open-access papers
Resource: https://rummagene.com/

Genes (25):
GCC1 LRBA LYVE1 GSK3B GABRQ CDK1 UNC45A RESF1 GRID2 SCRIB FBXW2 VCF1 TGFBR2 SYNJ2 COL14A1 KIF5C OPALIN COL15A1 DRAM2 RFFL NALF1 MAP1B NAF1 KLC1 THBS1

Set: PMC10363146-41598 2023 38681 MOESM1 ESM.pdf-419-STK3 STK3
Study: PMC10363146
